regulation of extrinsic apoptotic signaling pathway via death domain receptors (GO:1902041)
Homo sapiens, miEAA, GO Annotations indirect mature

microRNAs (206):
hsa-miR-940, hsa-miR-6771-5p, hsa-miR-495-3p, hsa-miR-520d-3p, hsa-miR-520f-3p, hsa-miR-4659b-3p, hsa-miR-30b-5p, hsa-miR-624-3p, hsa-miR-6715b-3p, hsa-miR-196a-5p, hsa-miR-520g-3p, hsa-miR-514b-5p, hsa-miR-623, hsa-miR-6131, hsa-miR-371a-5p, hsa-miR-302b-3p, hsa-miR-5588-3p, hsa-miR-218-5p, hsa-miR-513c-5p, hsa-miR-6499-3p, hsa-miR-3682-5p, hsa-miR-4711-3p, hsa-miR-138-5p, hsa-miR-340-5p, hsa-miR-6884-5p,
hsa-miR-548am-3p, hsa-miR-6740-3p, hsa-miR-6792-5p, hsa-miR-5088-3p, hsa-miR-204-5p, hsa-miR-4763-5p, hsa-miR-27b-3p, hsa-miR-665, hsa-miR-6847-3p, hsa-miR-6746-5p, hsa-miR-30d-5p, hsa-miR-106a-5p, hsa-miR-193b-3p, hsa-miR-6871-3p, hsa-miR-6893-5p, hsa-miR-526b-3p, hsa-miR-6733-3p, hsa-miR-5787, hsa-miR-372-5p, hsa-miR-26b-3p, hsa-miR-20b-5p, hsa-miR-7157-5p, hsa-miR-6507-3p, hsa-miR-616-5p, hsa-miR-6499-5p,
hsa-miR-4659a-3p, hsa-miR-1827, hsa-miR-371b-5p, hsa-miR-3907, hsa-miR-3655, hsa-miR-4722-5p, hsa-miR-5589-5p, hsa-miR-16-5p, hsa-miR-224-5p, hsa-miR-4477a, hsa-miR-150-5p, hsa-miR-520a-3p, hsa-miR-26b-5p, hsa-miR-548ah-5p, hsa-miR-618, hsa-miR-514b-3p, hsa-miR-511-5p, hsa-miR-520c-3p, hsa-miR-522-3p, hsa-miR-302c-3p, hsa-miR-6894-3p, hsa-miR-6811-3p, hsa-miR-10b-5p, hsa-miR-8063, hsa-miR-4731-5p,
hsa-miR-197-5p, hsa-miR-548q, hsa-miR-519a-3p, hsa-miR-27a-3p, hsa-miR-6875-3p, hsa-miR-4519, hsa-miR-548ah-3p, hsa-miR-585-5p, hsa-miR-493-3p, hsa-miR-7152-3p, hsa-miR-18a-5p, hsa-miR-512-3p, hsa-miR-744-5p, hsa-miR-29b-3p, hsa-miR-485-5p, hsa-miR-128-2-5p, hsa-miR-17-5p, hsa-miR-939-3p, hsa-miR-372-3p, hsa-miR-3609, hsa-miR-6852-5p, hsa-miR-5690, hsa-miR-4473, hsa-miR-211-5p, hsa-miR-1343-3p,
hsa-miR-5692a, hsa-miR-10a-5p, hsa-miR-4505, hsa-miR-6861-5p, hsa-miR-335-5p, hsa-miR-489-3p, hsa-miR-4326, hsa-miR-128-1-5p, hsa-miR-3934-3p, hsa-miR-675-5p, hsa-miR-6758-3p, hsa-miR-374b-3p, hsa-miR-548aj-3p, hsa-miR-514a-3p, hsa-miR-3116, hsa-miR-29a-3p, hsa-miR-6778-3p, hsa-miR-4310, hsa-miR-1250-3p, hsa-miR-133a-5p, hsa-miR-186-3p, hsa-miR-3606-5p, hsa-miR-6506-5p, hsa-miR-30c-5p, hsa-miR-548j-3p,
hsa-miR-6781-5p, hsa-miR-5089-5p, hsa-miR-302a-5p, hsa-miR-4284, hsa-miR-2861, hsa-miR-373-3p, hsa-miR-6083, hsa-miR-106b-5p, hsa-let-7b-5p, hsa-miR-6742-3p, hsa-miR-424-3p, hsa-miR-224-3p, hsa-miR-5688, hsa-miR-29c-3p, hsa-miR-138-1-3p, hsa-miR-5003-3p, hsa-miR-302d-3p, hsa-miR-18b-5p, hsa-miR-4755-5p, hsa-miR-3132, hsa-miR-136-5p, hsa-miR-4478, hsa-miR-4252, hsa-miR-499a-3p, hsa-miR-200c-5p,
hsa-miR-153-5p, hsa-miR-661, hsa-miR-93-5p, hsa-miR-381-3p, hsa-miR-3121-3p, hsa-miR-3929, hsa-miR-300, hsa-miR-499b-3p, hsa-miR-548x-3p, hsa-miR-7977, hsa-miR-24-3p, hsa-miR-519c-3p, hsa-miR-22-3p, hsa-miR-373-5p, hsa-miR-550a-3p, hsa-miR-20a-5p, hsa-miR-3130-3p, hsa-miR-186-5p, hsa-miR-4291, hsa-miR-548ae-3p, hsa-miR-5006-3p, hsa-miR-4694-3p, hsa-miR-1229-5p, hsa-miR-5682, hsa-miR-302a-3p,
hsa-miR-5684, hsa-miR-619-5p, hsa-miR-519b-3p, hsa-miR-4698, hsa-miR-6783-3p, hsa-miR-646, hsa-miR-519d-3p, hsa-miR-548aq-3p, hsa-miR-17-3p, hsa-miR-520e-3p, hsa-miR-196b-5p, hsa-miR-181a-5p, hsa-miR-520h, hsa-miR-5186, hsa-miR-302e, hsa-miR-6808-5p, hsa-miR-455-3p, hsa-miR-3913-3p, hsa-miR-4662a-5p, hsa-miR-6073, hsa-miR-520b-3p, hsa-miR-4787-5p, hsa-miR-214-5p, hsa-miR-6514-3p, hsa-miR-128-3p,
hsa-miR-4466, hsa-miR-4735-3p, hsa-miR-578, hsa-miR-5087, hsa-miR-4307, hsa-miR-3178
